Gene list: lhx4
Species: Homo sapiens
Database: Harmonizome dataset GeneRIF Biological Term Annotations
Description: LIM homeobox 4. This gene encodes a member of a large protein family which contains the LIM domain, a unique cysteine-rich zinc-binding domain. The encoded protein is a transcription factor involved in the control of differentiation and development of the pituitary gland. Mutations in this gene cause combined pituitary hormone deficiency 4. [provided by RefSeq, Dec 2010] (NCBI Entrez Gene Database, 89884)
Set type: biological term
Association: gene-biological term associations from literature-supported statements describing functions of genes
Measurement: association by literature curation

Genes (9):
- AFP (alpha fetoprotein)
- CTNNB1 (catenin beta 1)
- HESX1 (HESX homeobox 1)
- LHX4 (LIM homeobox 4)
- POU1F1 (POU class 1 homeobox 1)
- SOX3 (SRY-box transcription factor 3)
- SP1 (Sp1 transcription factor)
- SS18 (SS18 subunit of BAF chromatin remodeling complex)
- TCF7L2 (transcription factor 7 like 2)
